# Quadriplegia

Organism: Homo sapiens
Source: Enrichr library Jensen DISEASES
Set type: genes associated with a disease
Resource: http://diseases.jensenlab.org/

Genes (13):
- AP4S1 (adaptor related protein complex 4 subunit sigma 1)
- AP4E1 (adaptor related protein complex 4 subunit epsilon 1)
- TRI-AAT9
- CDC42EP5 (CDC42 effector protein 5)
- KANK1 (KN motif and ankyrin repeat domains 1)
- DCLK2 (doublecortin like kinase 2)
- AP4M1 (adaptor related protein complex 4 subunit mu 1)
- FA2H (fatty acid 2-hydroxylase)
- AP4B1 (adaptor related protein complex 4 subunit beta 1)
- IRAK1BP1 (interleukin 1 receptor associated kinase 1 binding protein 1)
- COL6A1 (collagen type VI alpha 1 chain)
- RP11-148E17
- ALDH3A2 (aldehyde dehydrogenase 3 family member A2)
